Transcription factor: HES7 (hes family bHLH transcription factor 7)
Species: Homo sapiens
Database: TFLink, small- and large-scale evidence

Targets (1):
- MED13 (mediator complex subunit 13)
